# adenosquamous lung carcinoma

Organism: Danio rerio
Source: Alliance of Genome Resources disease annotations
Evidence codes: IEA electronic annotation

An adenosquamous carcinoma located in lung that derives from lung tissue composed of at least 10% by volume each of squamous cell carcinoma (SqCC) and adenocarcinoma (AdC) cells.

Associated genes (1):
- erbb2 (erb-b2 receptor tyrosine kinase 2): implicated via orthology, IEA based on ERBB2 (Hsa)

Identifier: DOID:4829
Parent terms: is a lung cancer; is a adenosquamous carcinoma
